GO0016197 endosomal transport
Mus musculus, miEAA, miRWalk GO mature

microRNAs (21):
mmu-miR-155-5p, mmu-miR-1a-3p, mmu-miR-541-5p, mmu-miR-33-5p, mmu-miR-223-3p, mmu-miR-19b-3p, mmu-miR-124-3p, mmu-miR-30e-5p, mmu-miR-26a-5p, mmu-miR-362-5p, mmu-miR-149-5p, mmu-miR-7b-5p, mmu-miR-17-5p, mmu-miR-133a-3p, mmu-miR-301b-3p, mmu-miR-297a-5p, mmu-miR-340-5p, mmu-miR-425-5p, mmu-miR-9-5p, mmu-miR-758-3p, mmu-miR-24-3p
